Organism: Mus musculus
Source: Alliance of Genome Resources disease annotations
Evidence codes: IEA electronic annotation

Associated genes (1):
- Aldh18a1 (aldehyde dehydrogenase 18 family, member A1): implicated via orthology, IEA based on ALDH18A1 (Hsa)

Disease: hereditary spastic paraplegia 9B
A hereditary spastic paraplegia that has material basis in autosomal recessive homozygous or compound heterozygous mutation in the ALDH18A1 gene on chromosome 10q24.
Identifier: DOID:0110825
Synonyms: autosomal recessive complex spastic paraplegia type 9B; autosomal recessive spastic paraplegia 9B; SPG9B
Parent terms: is a autosomal recessive disease; is a hereditary spastic paraplegia
